Organism: Homo sapiens
Source: Gene Ontology annotations
Aspect: biological process
Evidence codes: IBA biological aspect of ancestor; IEA electronic annotation; TAS traceable author statement

Genes annotated directly (4):
- DNAJC2 (DnaJ heat shock protein family (Hsp40) member C2): involved in, TAS PMID:16002468; IEA; IBA
- PBDC1 (polysaccharide biosynthesis domain containing 1): involved in, IBA
- TELO2 (telomere maintenance 2): involved in, IBA
- HSPA14 (heat shock protein family A (Hsp70) member 14): involved in, TAS PMID:16002468

GO term: 'de novo' cotranslational protein folding
The process of assisting in the correct noncovalent assembly of the ribosome-bound nascent chains of a multidomain protein whilst other parts of the protein are still being translated.
Identifier: GO:0051083
Synonyms: 'de novo' co-translational protein folding; multidomain protein assembly; nascent polypeptide association
Parent terms: is a 'de novo' protein folding
